Set: For studding
Species: Homo sapiens
Database: Enrichr library Enrichr Users Contributed Lists 2020
Set type: gene lists contributed by users
Resource: https://maayanlab.cloud/Enrichr

Genes (13):
SPDEF, MIEN1, RHOB, HID1, WIPF2, GRB7, PCGF2, CREB3L4, STARD3, PSMD3, LASP1, PGAP3, ORMDL3
